Organism: Homo sapiens
Source: Harmonizome dataset GAD Gene-Disease Associations
Set type: disease
Association: gene-disease associations curated from genetic association studies
Measurement: genetic association by data aggregation from genome-wide association and other genetic association studies

Genes (43):
ADORA1, ADORA2A, ANO2, AVP, AVPR1A, AVPR1B, CALCOCO1, CCK, CCKAR, CCKBR, CHRNA4, CLU, COMT, CRH, CRHR1, CRHR2, DRD1, GABRB1, GLO1, GRM7, GRP, GRPR, HTR1A, HTR1B, HTR2A,
HTR2C, LDHA, LDHB, MAOA, NTRK3, PGR, PKP1, PLEKHG1, RGS2, RGS7, SDK2, SLC6A4, SMOX, TACR1, TNFRSF21, TPH1, TPH2, USP25

Set: panic disorder
An anxiety disorder that is characterized by unexpected and repeated episodes of intense fear accompanied by physical symptoms that may include chest pain, heart palpitations, shortness of breath, dizziness, or abdominal distress. (Human Disease Ontology, DOID_594)
